# Adult Acute Lymphocytic Leukemia

Organism: Homo sapiens
Source: DisGeNET, all sources
Class: Neoplastic Process

Score 0.3 or more (4):
- CDKN2A (cyclin dependent kinase inhibitor 2A)
- IKZF1 (IKAROS family zinc finger 1)
- NOTCH1 (notch receptor 1)
- FBXW7 (F-box and WD repeat domain containing 7)

Score 0.1 to 0.3 (36):
- ABL1 (ABL proto-oncogene 1, non-receptor tyrosine kinase)
- BCL2 (BCL2 apoptosis regulator)
- OPN1SW (opsin 1, short wave sensitive)
- BCR (BCR activator of RhoGEF and GTPase)
- RUNX1 (RUNX family transcription factor 1)
- CD6 (CD6 molecule)
- CD19 (CD19 molecule)
- CD22 (CD22 molecule)
- CD34 (CD34 molecule)
- CDKN2B (cyclin dependent kinase inhibitor 2B)
- CYP1A1 (cytochrome P450 family 1 subfamily A member 1)
- ETV6 (ETS variant transcription factor 6)
- EVPL (envoplakin)
- FLT3 (fms related receptor tyrosine kinase 3)
- NR3C1 (nuclear receptor subfamily 3 group C member 1)
- IGH (immunoglobulin heavy locus)
- KMT2A (lysine methyltransferase 2A)
- MME (membrane metalloendopeptidase)
- MTHFR (methylenetetrahydrofolate reductase)
- MTTP (microsomal triglyceride transfer protein)
- MYC (MYC proto-oncogene, bHLH transcription factor)
- PBX1 (PBX homeobox 1)
- ABCB1 (ATP binding cassette subfamily B member 1)
- PIK3CA (phosphatidylinositol-4,5-bisphosphate 3-kinase catalytic subunit alpha)
- PIK3CB (phosphatidylinositol-4,5-bisphosphate 3-kinase catalytic subunit beta)
- PIK3CD (phosphatidylinositol-4,5-bisphosphate 3-kinase catalytic subunit delta)
- PIK3CG (phosphatidylinositol-4,5-bisphosphate 3-kinase catalytic subunit gamma)
- TRBV20OR9-2 (T cell receptor beta variable 20/OR9-2 (non-functional))
- TP53 (tumor protein p53)
- TPMT (thiopurine S-methyltransferase)
- TYMS (thymidylate synthetase)
- TBC1D9 (TBC1 domain family member 9)
- CRLF2 (cytokine receptor like factor 2)
- ASRGL1 (asparaginase and isoaspartyl peptidase 1)
- ASPG (asparaginase)
- H3P10 (H3 histone pseudogene 10)

Score below 0.1, mostly text-mined (820):
ANPEP, MS4A1, CD33, NQO1, FANCB, GSTM1, MDM2, TAL1, CSF2, ATN1, GSTT1, ITPA, MPO, PAX5, TRG, KRT20, GSTP1, JAK2, ABCC1, HRX, CNTNAP1, ABCG2, ARR3, CCND1, CASR,
CD38, CEBPE, CXADR, CYP3A5, DHFR, IL6, IL7, IL15, MTR, MTRR, PRKAR1A, PTEN, PTPN11, SPG7, TRGC1, WT1, CXCR4, GGH, NR1I3, TRIM13, TARP, CXADRP1, ASNS, CSF3, CYP3A4,
EBF1, MTOR, FUT4, HLA-A, HLA-DRB1, HTC2, IFNG, IL7R, JAK1, KIT, MTX1, NRAS, RFC1, TCF3, TNF, YY1, CDR3, HPGDS, NUDT15, ARHGAP24, RBM45, SLCO6A1, GSTK1, NAT2, AKT1,
FAS, ASIP, ASPA, C3, CDK2, CDKN1C, CES1, FHIT, FPGS, HLF, IL2RA, IL3, JAK3, KRAS, MCL1, MDM4, AFF1, MSH2, MSH3, NCAM1, PSMB6, SHMT1, SLC19A1, SNAP25, STAT5A,
STAT5B, TP73, VEGFA, IL18R1, ATG5, HERPUD1, BCL2L11, EBI3, EFS, MRPL28, IGF2BP1, SUB1, NT5C2, DLL1, NXT1, A1CF, AICDA, ROPN1L, ARID5B, TMEM132D, ASPM, ALL1, H3P9, BCL6, BMI1,
BTG1, CALCA, CASP3, RUNX1T1, CD44, CDKN1A, CDKN1B, CREBBP, CYP2E1, ERG, FOXO3, FLT1, IFNA1, IFNA13, IL3RA, ISG20, LAMC2, MLLT1, PDGFRB, SCT, CXCL12, SOAT1, SPP1, TRD, MLLT10,
PICALM, ABCC3, NRP1, MERTK, B3GAT1, TRDJ1, TRDD3, TRDC, IGK, LEF1, CEP72, RALGAPB, TNFRSF13C, A2ML1, MIR146A, NAT1, ABO, ACTB, AHR, ATM, CALM1, CALM2, CALM3, CASP8, CAT,
CBL, CCK, CD80, CD40LG, CD79A, CDK4, CDKN2C, COX8A, CRYZ, CTNNB1, CYP2B6, CYP2D6, DCK, E2F1, EIF4E, ENO2, EP300, EPOR, ERBB2, EXT1, F2, FAT1, G6PD, GATA2, GATA3,
GEM, GFI1, CXCR3, GPT, HDAC1, HFE, HLA-B, TLX1, HOXA9, IDH2, IGF1R, IGFBP7, CCN1, IL2, CXCL8, IL10, TNFRSF9, IL18, IRS1, KDR, KIR3DL1, AFF3, RPSA, LEP, LMO1,
LPA, LRP1, MTAP, NBN, ROR1, OPRK1, SERPINE1, PECAM1, PHF2, PIP4K2A, PML, MAP2K1, PTPRA, RAG1, RB1, OPN1LW, S100A4, SAI1, SET, PMEL, STIL, STAT1, SYK, TGFB1, TLR4,
VDR, VWF, WEE1, XPO1, NUP214, TAM, PROM1, CCNA1, MBD2, HAP1, ADIPOQ, SNAP91, MVP, SH2B3, CTCF, SYNE1, ZNF521, CD274, RTEL1, FANCL, NLRP2, PAG1, PCBP4, RMDN2, BTLA,
RASSF6, P2RY8, MIRLET7B, MIR223, MIR34B, EIF2AK4, MIR196B, RASSF10, DUX4, MIR1290, ABCA3, ADA, ADM, ADRA1A, ADRA2B, ADRB2, AFM, ALB, AKR1B1, ALPI, ALPP, ANXA2, ANXA5, APAF1, BIRC2,
BIRC5, APRT, ASS1, SERPINC1, ATIC, ATRX, B2M, BCL9, CEACAM1, BHMT, BLVRB, BMP4, BRCA1, BRAF, BRS3, BTK, DDR1, CAMP, CAPG, CASP10, CAV3, RUNX2, CBFB, CBS, CCND2,
CD7, CD14, CD27, CD86, TNFRSF8, CD37, CD40, CD47, CD48, CD58, CD59, CD69, CD72, CDK6, CDK9, CD52, CDX2, CEBPA, CEL, CFL1, CEACAM8, CHI3L1, CHRM3, CHRNA4, CISH,
CKS1B, CKS2, CCR7, ABCC2, CNTFR, CR1, CRHR1, CSF1R, CSN2, CCN2, CTLA4, CTSG, CD55, DDC, TIMM8A, DLX3, DPP4, DUSP7, EDNRA, PHC1, EFNB1, EGR1, ELK1, ELK3, EPHA1,
EPHA3, EPHB4, EPHX1, ERCC1, EZH2, F8, FABP3, FCGRT, FDXR, FER, FGF2, FH, FOXO1, FLT3LG, FLT4, FN1, FOLH1, FOS, FOSB, FUS, GAD1, GART, GAS6, GATA1, GATA4,
GGT1, GH1, GLI2, GPER1, GPR42, GSK3B, GZMA, HAL, HIF1A, HK1, HLA-C, HLA-DQB1, HLA-DRA, HMOX1, HNF4A, HOXA@, HOXA5, HOXB7, HOXD4, HPR, HPRT1, HRAS, HSPA4, HSP90AA1, IAPP,
ICAM1, IDH1, IFI27, IFNB1, IGFBP2, IGFBP3, IGFBP4, IL4, IL6ST, IL12A, IL12B, IRF1, ITGA4, JUN, JUNB, JUND, CD82, KCNH2, KIR2DS1, KRT7, LBR, LIPA, FADS1, LMNA, LMO2,
LSS, LTB, CYP4F3, MARCKS, SMAD7, MAPT, MBL2, MCM2, CD46, SMCP, MEF2D, MEIS1, MFAP1, KITLG, MLH1, MAP3K10, MLLT3, MMP9, MOG, CD200, MPST, MSR1, MTHFD1, MYH11, NEDD8,
NELL1, NFATC2, NFKB1, NHS, GNE, NME1, NNMT, NOS3, NOTCH3, YBX1, NT5E, NTRK1, OPRM1, OTC, PAEP, PAM, PARN, PGF, PIK3C2B, PIM1, PLAT, SEPTIN5, SEPTIN4, POLD1, POU5F1,
PRF1, PRKAA1, PRKAA2, PRKAB1, PRKCZ, MAPK3, MAPK8, MAP2K2, MAP2K7, EIF2AK2, PRPS1, PSMD9, PTK7, PTPN6, PTPRC, PVT1, RARA, KDM5A, RBP2, RELA, REN, RMRP, BRD2, S100A6, S100A8,
S100A9, S100A10, CCL2, CCL3, CCL4, CCL22, XCL1, SELE, SFTPD, SLA, SLCO1A2, SMARCA1, SMARCB1, SMS, SNX2, SOD2, SORL1, SOS1, SSTR4, SYT1, TAC1, TACR1, TAT, TCOF1, TRB,
TERF1, TERT, TFR2, TFRC, TIMP2, TLE1, TOP2A, TPM3, TTC4, TNFSF4, TNFRSF4, TXN, TYK2, TYRO3, UBE2I, UMOD, UNG, NR1H2, LAT2, NSD2, WNT7A, XRCC5, ZAP70, ZBTB17, MAP3K12,
PRDM2, USP7, DEK, MAFK, CCDC6, TCL1A, COIL, MLRL, H4C9, H4C1, H4C4, H4C6, H4C12, H4C11, H4C3, H4C8, H4C2, H4C5, H4C13, H4C14, AKR1C3, BECN1, TNFSF13, TNFSF10, FADD,
TRIM24, SQSTM1, ENDOU, HERC1, PKD2L1, SPAG9, PIAS2, ARHGEF1, LPAR2, IL33R, AURKB, MSC, CD83, EEF1E1, TCL1B, HDAC9, P2RY14, CASP8AP2, ABCC5, ABCB6, LRPPRC, ZNF197, MSLN, SPRY1, ABCC4,
NET1, LILRB2, PRMT5, CIB1, ZNRD2, IGF2BP3, IGF2BP2, CXCR6, DCTN6, TNFSF13B, NUDC, TCFL5, PLK4, NES, ZMYND11, ARPP21, NEU3, PPP1R13L, HPSE, HCST, SMR3B, SLC27A5, IL24, RIPK3, PIM2,
WWP1, ADAMTS13, CD160, CORO1A, PTP4A3, PACSIN2, CILK1, CARD8, USP33, MYCBP2, PHF8, MPRIP, CYFIP1, PPP1R13B, SIRT1, CLCF1, PRAME, PLA2G15, FBXL2, LETMD1, FBXL5, TSPAN16, FOXP1, AFF4, NAAA,
GLS2, PCDH17, TRBV16, TRBV7-9, TRBC1, UHRF1, BLNK, GPR132, TLX3, TMED7, RMDN1, SPMAP2, DACT1, ZBTB7A, WT1-AS, ATRAID, WNT16, SCLY, EMCN, MAP3K20, KDM3B, IL17D, TLR9, RIN2, ADAMTSL4,
UGT1A1, FBLIM1, WBP1L, LAMTOR1, MOCOS, MSTO1, RMDN3, IMPACT, SYBU, CNDP2, SEPTIN11, ACSS2, ZC4H2, MYDGF, METTL3, FMN2, SPHK2, TCIM, SMYD2, PRDM9, ACKR3, KNL1, ZNF695, GOPC, BIRC6,
PCDH10, KLHL1, METTL14, KMT2C, BACH2, SLC28A3, IKZF5, GORASP1, MARCKSL1, WNK1, TBL1XR1, WLS, TSGA10, PBX4, LBH, PARP9, SETDB2, MAGT1, ZCCHC7, ACCS, HAVCR2, ZNF382, UBASH3B, TSLP, LHX4,
UBE2Q2, NLRP3, TADA1, TWIST2, EXOSC6, H4C16, TPPP2, UHMK1, SLX4IP, CTCFL, RSS, CREBRF, ZNF384, DLEU7, IL27, CERS6, PCSK9, HOXA-AS2, DDX51, CLEC4D, ABCB5, TICAM2, BCRP2, LINC01194, MIR100,
MIR126, MIR142, MIR143, MIR144, MIR150, MIR155, MIR185, MIR187, MIR192, MIR203A, MIR206, MIR210, MIR221, MIR29B1, MIR29B2, MIR34A, MIR99A, MIR17HG, MIR335, MIR424, MIR425, H4C15, MIR499A, POU5F1P3, BCRP3,
POU5F1P4, GGTLC5P, GGTLC3, POTEF, GGT2P, GGTLC4P, CDKN2B-AS1, MIR665, SYCE1L, CD24, TMED7-TICAM2, MIR3117, SNHG16, PPR1, COMMD3-BMI1, H3P12, LOC102724560, LINC02605, H3P23, H3P47

UMLS: C0751606
